Myoclonic Epilepsies, Progressive
Homo sapiens, Harmonizome dataset CTD Gene-Disease Associations

Link: http://ctdbase.org/detail.go?type=disease&acc=MESH:D020191
Set type: disease
Association: gene-disease associations by manual literature curation
Measurement: association by literature curation

Genes (12):
- SERPINI1 (serpin family I member 1)
- NHLRC1 (NHL repeat containing E3 ubiquitin protein ligase 1)
- SACS (sacsin molecular chaperone)
- NEU1 (neuraminidase 1)
- ATN1 (atrophin 1)
- EPM2A (EPM2A glucan phosphatase, laforin)
- CLN6 (CLN6 transmembrane ER protein)
- TSC1 (TSC complex subunit 1)
- AFG3L2 (AFG3 like matrix AAA peptidase subunit 2)
- PRNP (prion protein (Kanno blood group))
- KCNC1 (potassium voltage-gated channel subfamily C member 1)
- TBC1D24 (TBC1 domain family member 24)
